potassium ion homeostasis (GO:0055075)
Caenorhabditis elegans, WormEnrichr library GO Biological Process 2018

Set type: genes annotated to a Gene Ontology biological process

Genes (15):
B0303.11, catp-1, catp-2, catp-3, catp-4, eat-6, F10E7.9, kcc-1, kcc-2, kcc-3, nkb-1, nkb-2, nkb-3, nkcc-1, T04B8.5
